alkaloid metabolic process
Macaca mulatta, Gene Ontology annotations

The chemical reactions and pathways involving alkaloids, nitrogen containing natural products which are not otherwise classified as peptides, nonprotein amino acids, amines, cyanogenic glycosides, glucosinolates, cofactors, phytohormones or primary metabolites (such as purine or pyrimidine bases).

Identifier: GO:0009820
Synonyms: alkaloid metabolism
Parent terms: is a metabolic process
Child terms with annotated genes: nicotinamide metabolic process (1); alkaloid catabolic process (2); isoquinoline alkaloid metabolic process (1); nicotinate metabolic process (2)
Aspect: biological process
Evidence codes: IEA electronic annotation

Genes annotated directly (1):
- CYP1A2 (cytochrome P450 family 1 subfamily A member 2): involved in, IEA

Further genes annotated to more specific terms (5):
- NNMT (nicotinamide N-methyltransferase)
- CES2 (carboxylesterase 2)
- NMRK2 (nicotinamide riboside kinase 2)
- CYP3A43 (cytochrome P450 family 3 subfamily A member 43)
- NMRK1 (nicotinamide riboside kinase 1)
